Organism: Drosophila melanogaster
Source: Gene Ontology annotations
Aspect: biological process
Evidence codes: IEP expression pattern

Genes annotated directly (2):
- kraken (kraken): involved in, IEP PMID:9831651
- Lip1 (Lipase 1): involved in, IEP PMID:9566193

Further genes annotated to more specific terms (12):
Atg1 Atg13 Atg17 Atg9 Bx Col4a1 drd Npc1a Npc1b upd1 upd2 upd3

GO term: digestion
The whole of the physical, chemical, and biochemical processes carried out by multicellular organisms to break down ingested nutrients into components that may be easily absorbed and directed into metabolism.
Identifier: GO:0007586
Parent terms: is a multicellular organismal process
Child terms with annotated genes: digestive system process (12); lipid digestion (2)
